Pathway: propionyl-CoA degradation
Species: Homo sapiens
Database: HumanCyc, ConsensusPathDB

Genes (4):
MCEE MMUT PCCA PCCB
